Organism: Escherichia coli K-12
Source: Gene Ontology annotations
Aspect: biological process
Evidence codes: IBA biological aspect of ancestor; IEP expression pattern; IMP mutant phenotype

Genes annotated directly (13):
- ariR (putative two-component system connector protein AriR): acts upstream of or within, IMP PMID:17765265
- barA (sensor histidine kinase BarA): acts upstream of or within, IMP PMID:10931332; IMP PMID:11022030
- BipP: acts upstream of or within, IMP PMID:34072091
- ccp (cytochrome c peroxidase): acts upstream of or within, IMP PMID:17464064
- gstA (glutathione S-transferase GstA): acts upstream of or within, IMP PMID:17018556
- hcp (protein S-nitrosylase): acts upstream of or within, IEP PMID:16928682 | involved in, IBA
- kefC (K(+) : H(+) antiporter KefC): acts upstream of or within, IMP PMID:34072091
- tatD (3' -> 5' ssDNA/RNA exonuclease TatD): acts upstream of or within, IMP PMID:25114049
- yajQ (nucleotide binding protein YajQ): acts upstream of or within, IMP PMID:34072091
- ydhL (DUF1289 domain-containing protein YdhL): acts upstream of or within, IMP PMID:34072091
- yfcF (glutathione S-transferase YfcF): acts upstream of or within, IMP PMID:17018556
- yncG (putative glutathione S-transferase YncG): acts upstream of or within, IMP PMID:34072091
- yqhA (UPF0114 family protein YqhA): acts upstream of or within, IMP PMID:34072091

Further genes annotated to more specific terms (12):
eamA, katG, pdeF, uspE, ycfJ, ychH, ydeI, ygiW, yhcN, yjaA, yodD, zinT

GO term: response to hydrogen peroxide
Any process that results in a change in state or activity of a cell or an organism (in terms of movement, secretion, enzyme production, gene expression, etc.) as a result of a hydrogen peroxide (H2O2) stimulus.
Identifier: GO:0042542
Parent terms: is a response to reactive oxygen species
Child terms with annotated genes: cellular response to hydrogen peroxide (12)
